Organism: Homo sapiens
Source: Enrichr library DisGeNET
Set type: genes associated with a disease
Resource: https://www.disgenet.org

Genes (32):
- ACAD8 (acyl-CoA dehydrogenase family member 8)
- ACOT8 (acyl-CoA thioesterase 8)
- AQP2 (aquaporin 2)
- ATP12A (ATPase H+/K+ transporting non-gastric alpha2 subunit)
- AVP (arginine vasopressin)
- AVPR2 (arginine vasopressin receptor 2)
- AZI2 (5-azacytidine induced 2)
- BRAF (B-Raf proto-oncogene, serine/threonine kinase)
- CRYL1 (crystallin lambda 1)
- CTNNB1 (catenin beta 1)
- CXCL8 (C-X-C motif chemokine ligand 8)
- ENG (endoglin)
- FBN2 (fibrillin 2)
- GLUD1 (glutamate dehydrogenase 1)
- H6PD (hexose-6-phosphate dehydrogenase/glucose 1-dehydrogenase)
- IL4 (interleukin 4)
- MBL2 (mannose binding lectin 2)
- MBL3P (mannose-binding lectin family member 3, pseudogene)
- NAA25 (N-alpha-acetyltransferase 25, NatB auxiliary subunit)
- NAP1L1 (nucleosome assembly protein 1 like 1)
- NAPSA (napsin A aspartic peptidase)
- NCKAP1 (NCK associated protein 1)
- NPTX2 (neuronal pentraxin 2)
- NRP2 (neuropilin 2)
- PCSK1 (proprotein convertase subtilisin/kexin type 1)
- SLC9A3 (solute carrier family 9 member A3)
- TAB3 (TGF-beta activated kinase 1 (MAP3K7) binding protein 3)
- TNF (tumor necrosis factor)
- TP63 (tumor protein p63)
- TRMO (tRNA methyltransferase O)
- UGDH (UDP-glucose 6-dehydrogenase)
- WFS1 (wolframin ER transmembrane glycoprotein)

Set: Central Diabetes Insipidus
